GO term: holo-[acyl-carrier-protein] synthase activity
Species: Pseudomonas aeruginosa PAO1
Database: Gene Ontology annotations
Description: Catalysis of the reaction: CoA + substrate-serine = adenosine 3',5'-bisphosphate + substrate-serine-4'-phosphopantetheine. The transfer of the 4'-phosphopantetheine (Ppant) co-factor from coenzyme A to the hydroxyl side chain of the serine residue of acyl- or peptidyl-carrier protein (ACP or PCP) to convert them from the apo to the holo form.
Identifier: GO:0008897
Synonyms: 4'-phosphopantetheinyltransferase activity; alpha-aminoadipate reductase phosphopantetheinyl transferase activity; phosphopantetheinyltransferase activity
Parent terms: is a phosphotransferase activity, for other substituted phosphate groups
Aspect: molecular function
Evidence codes: IBA biological aspect of ancestor; IEA electronic annotation

Genes annotated directly (1):
- pcpS (4'-phosphopantetheinyl transferase): enables, IEA; IBA
